Organism: Homo sapiens
Source: Harmonizome dataset GO Biological Process Annotations 2023
Set type: biological process
Association: gene-biological process associations from curated gene annotations
Measurement: association by literature curation

Genes (8):
- GIT1 (GIT ArfGAP 1)
- CKAP5 (cytoskeleton associated protein 5)
- MECP2 (methyl-CpG binding protein 2)
- HSPA1A (heat shock protein family A (Hsp70) member 1A)
- HSPA1B (heat shock protein family A (Hsp70) member 1B)
- PDE4DIP (phosphodiesterase 4D interacting protein)
- DCTN1 (dynactin subunit 1)
- PAK1 (p21 (RAC1) activated kinase 1)

Gene list: positive regulation of microtubule nucleation
Link: http://amigo.geneontology.org/amigo/term/GO_0090063
